Relations of Homo sapiens MT1A in curated interaction databases, through Pathway Commons

MT1A interacts with ARRB1 (IntAct) [PMID 16778767]; GNAI1 (IntAct) [PMID 16778767]; GPR50 (IntAct) [PMID 16778767]; LAGE3 (BioGRID) [PMID 22939629]; TP53 (IntAct) [PMID 16442532].